Organism: Homo sapiens
Source: Harmonizome dataset CCLE Cell Line Gene Expression Profiles
Set type: cell line
Association: gene-cell line associations by differential expression of gene across cell lines
Measurement: gene expression by microarray

High expression (587):
DDX4, SSX5, ACE, MLXIPL, HNF4A, CYP2S1, TRAF7, PTPN12, MOGAT3, ADAP1, GCAT, RETSAT, RTKN, EEPD1, OR5AK4P, NR1I2, TTC31, LINC00326, CANT1, EHBP1, MAT2A, RDH16, AKAP1, TRABD2A, GPR35,
GMDS, SH3D19, CLRN3, ZNF479, PDE6C, CYP3A5, FYRD1, MYO15B, FAM215A, CALML6, HSD11B2, PTCD3, TAS2R40, KCNQ1, NOB1, BEND2, PPP1R36, TMEM248, ETHE1, SLC25A31, TSLIG3C, LOC148696, TGOLN2, ABO, LOC100507520,
COBL, LOC113230, CPVL, LRIG1, LOC100507534, ANP32D, FOXQ1, DKK4, TRAPPC12, VN1R1, ADH1A, CHDH, SOX14, ITGB4, ANGEL1, KRABD1-AS1, ZNF383, EVPL, LOC286370, AGER, NOA1, GSAP, PRKCG, NMUR2, LOC93432,
LENG8, C8A, MYH14, ATP2C2, CDC50B, SMIM2-AS1, FHIP1B, LRCH1, RNF103, SPRED2, CBLC, FOXRED2, MGST2, ATN1, NGEF, TLDC2, GATAD1, CAPN15, SPATA20, LOC100129620, NEK3, TMPRSS4, RNF43, H6PD, KLC4,
DQX1, LMNTD2, SEZ6L2, ZNF277, PLLP, CAPNS1, EPHB4, ANKMY2, SPIRE2, USF2, NOX1, CYP3A7, CACNA1D, SOX9, BBS2, LSM11, IP6K2, BAIAP2L2, PLEKHG4, TMEM198B, ENTPD6, LYRM1, PPP1R9B, IST1, ETV4,
BCL2L1, FERMT1, ZNF282, C20orf96, TAOK2, ALDOB, RNF19B, XKRX, ZNF219, KCTD13, ZNF524, SACK1E, ERICH6, ZNF513, LOC644794, CDC42BPB, CYP4F12, TMEM219, MTMR11, KDELR1, TMEM74B, GLS2, XAB2, BCL6B, SLC19A3,
IL23A, ASPSCR1, SUMF2, ZBTB7A, BBC3, SPTBN1, LOC100131691, TNRC18, MMP15, MEP1A, ALDH3A1, TAS2R9, SLC24A1, LY6G6E, ARHGEF38, RHBDL1, LMTK1, ENC1, DNAH3, PDX1, ACSL5, LOC285692, UBALD1, NPAS2, DHRS1,
ZFP14, RBCK1, MED13, C2CD4A, FN3K, ACBD4, SLC28A3, ATP8B5P, PLEKHS1, SIGIRR, URGCP, ANKS4B, MAST2, SIPA1L3, TRIM15, KCTD5, INF2, BICDL2, SAMD10, ZDHHC4, LOC100507537, LMBR1, H1-0, MNX1, ALDH4A1,
LPAR2, CAPN8, GALC, CALCOCO1, BCL7B, DMP1, LRRC74A, C1GALT1, CNIH1, BRS3, LINC00226, CACNG8, PHF2P1, TRAV13-1, TSC22D1, GATM, DUSP18, MINK1, SH3YL1, CBX4, VEGFA, LCN12, DOCK6, B4GALT6, GRIN2C,
ADH4, NDE1, ZNF345, PSAPL1, LOC400548, FOXA3, AGFG2, CAMSAP3, CCSER1, TNFRSF11A, ZCCHC14, ANXA13, EML4, KCND3, ALOX12B, IL22RA1, PRODH, IL36R, CD99P1, DIRC1, FBRS, SPTAN1, SLC22A23, PKDCC, GPX2,
CNTD1, CES2, BRME1, SIRT6, TACR2, ACTMAP, ZMYND12, CLIP2, GAD1, SLC12A9, C2orf72, STK24, RAB11FIP3, SMYD5, FAAH, CATSPER2, ASB11, FOXP4, TPT1, COL17A1, OSBPL7, SSPOP, DCUN1D3, TMSB10, ZFAS1,
ABCC2, REG4, ACOT11, PLEKHG3, GABRA4, BRD7, CEP170B, IZUMO1, TMEM45B, BACE2, TMED4, LSR, COX7A2L, CNKSR1, GPD1, HSD3B7, TYW1, PEX11B, PRPSAP1, PPEF2, TYMSOS, PRR15, ELMOD3, YBX2, ANKRD22,
LOC100506107, RP1, PPM1G, CD300LD-AS1, FUT9, ZNF496, FCGRT, MGC15705, TBATA, ZMYND8, S100A14, UTS2B, EIPR1, MARCKSL1, PRRT1, PAQR4, PLXNB1, GLRA1, RNF31, MYH4, AKT1, ZMYND15, LMTK2, IDUA, ARHGAP12,
OR10H1, TOM1L1, SPACA7, LEMD1, MTSS2, PTPN23, EPHB2, MISP, REPIN1, DTX2, HSD17B2, PYGB, LMOD3, ZNF174, ITPK1, MTMR8, FA2H, ACTN2, MAT1A, TRIM10, LOC284788, KHNYN, CDK18, DUSP6, CFAP69,
FOXK1, ABCC3, BRF1, SLURP1, NEB, ZNF581, DGAT1, EPN1, CHRM1, C3orf85, PLA2G1B, TRAK1, SCARB2, RALGAPA2, ABHD2, OR1J4, TEPSIN, ABCA17P, LOC100506236, AMELX, LGALS9, BCORP1, AVL9, MAP3K1, NUCB1,
C2orf15, PIK3R2, R3HDM4, HPDL, AMN, C19orf18, SI, ZNF548, CNDP1, EFCAB14, EFNA2, NAA60, EMX1, AGR2, GPHN, PEX11G, ZC3H11D, CLDN15, EPHX2, CLDN2, RNF126P1, LOC100506331, IGSF9B, PRM2, TTPA,
INPP1, LINC00593, TRBV25-1, PLCD3, CLDN12, ZSWIM5, ZNF500, NSUN5P1, PRKAR1B, ANKRD31, TNNI3, TMEM260, ZNF746, FGF20, PLEK2, AHCY, RAB40B, OGDH, FUT8, ATXN2L, FAT1, CSNK2A2, GOLT1A, CASP16P, REDIC1,
MAZ, SPR, TOB1, FLJ35816, DDB2, AZGP1, ABCA2, PER3P1, TGFBR2, SLC35D2, RAB6A, CFTR, ZKSCAN1, CAPS2, PPP2R5C, CDC42EP5, CFAP46, SEMA4G, DHRS4-AS1, SH3TC2, FBLIM1, TBC1D17, TP53, PAK1, TNFRSF10A-DT,
TTC5, PRSS27, STXBP6, SRPK1, ERBB3, USH1C, NT5C3A, GHDC, SERPINB1, ZDHHC3, LOC283914, CHPT1, CLUHP3, PRSS3, CEACAM1, AFTPH, SRC, TPRXL, LOC100506388, FLYWCH1, ZNF507, ZIC4, MVP, SLC22A6, C5orf47,
MTA1, NCOR1, TST, TTC39B, PIWIL2, ADSS1, ACTR5, MGAT4B, SAMD13, LGALS4, CCK, PACS2, LOC100652768, UNC5CL, SSX3, LOC440704, IL2RG, SYNGR3, RAB25, CTNNB1, STRN4, LOC100130992, TECRL, EFCAB6, P4HTM,
IGHV3-73, PCDHGC4, FCSK, INSR, RNPEPL1, KIAA0319L, KLF3, GLCE, YWHAE, ITGA6, FUT2, LOC100506557, ZBTB1, CRLS1, ZNF585B, EIF2A, LOC286190, MYO7B, MPND, ENPP3, DOK4, BTBD2, ZMYM2, ZNF224, FBXW4,
FNDC11, PRM1, SP1, KLHL36, CAMK2N2, ABCC1, CDH1, UBE2R2, EFHD2, COQ8B, OAF, CCL24, SMURF1, PGAP6, GNPAT, KCNJ2-AS1, ZNF90, TRIM3, C1orf210, GFPT1, YAP1, NAALADL2, LILRA1, ZNF384, PREP,
SIAE, MYBPC1, LOC100505878, SLK, ANTKMT, GPR25, SLC38A10, AP1S1, OOEP, ZCWPW1, HESX1, RANBP10, LOC400940, EPS8L3, IRF3, SAMD4B, POU4F3, GPCPD1, FN3KRP, ZFR2, ARL14, FABP6, PRR15L, TRIM42, MUC17,
CFAP107, MDN1, CNGB3, DPY19L2, CDKAL1, LRP5, VILL, ABHD17C, MUC7, AGR3, NFKBIB, GIPC2

Low expression (557):
NFU1, MMGT1, GPR75, FAM174A, GSX1, TUBG2, ECRG4, MLYCD, SNAPIN, ZBTB40, ATP6V1C2, KANK4, DENND5A, VAV2, MSRA, ADGRG4, ESPNL, EBNA1BP2, OSGEPL1, POMT1, NLRP9, ZNF274, ABHD15, L3MBTL3, MMP9,
FNDC1, HAPLN4, BEX3, LOC100505841, MINDY3, RRP15, TRPV3, R3HDM1, PARK7, TMEM168, LPCAT1, SNTG1, C3P1, P2RX6, LOC340074, PKD2L1, LOC100131655, TAS2R39, CXCR1, IGFBP1, GPR32, SLC17A6, COX4I2, ATP6V0E2, WNT7A,
PDGFRB, HTR1A, ZBTB12, SLC9A6, GSDMC, ESRRG, AZGP1P1, ZNF501, BTG4, ARR3, LINC01963, MYO1H, ACADM, ALKBH3, EVX1, LDHAL6B, LOC648691, IGLV7-43, TUBG1, XKR6, AP3B2, CACNG3, CD300LF, LINC00427, TAS2R13,
TNFRSF4, NIN, LCN15, MGA, DRICH1, NALCN, SIX2, SERPING1, ANO7, LYRM2, CBR3-AS1, CIMAP1D, PNOC, RHBDL3, GPR171, CACNG7, PGBD4, FKBPL, CDH15, SLC5A4, BEST2, MAGOHB, ZNF707, CHIA, VASH1,
SPDL1, PADI2, IL17F, FMR1NB, SNTA1, LRRN4CL, KLHL35, TFB2M, ASNS, ARC, TBC1D19, IAPP, CENPQ, TTC14, SLC9A3-OT1, NECAB2, CIMAP1C, CELA1, BAALC, NKX3-1, ITM2C, METTL1, MIX23, TOR1AIP2, GNG4,
TMPRSS15, KRTAP11-1, CCDC177, PNMT, CDKL1, IGHV3-7, LINC00473, ADAM1A, USP44, CMTM5, LINC00494, NT5C3B, TRHR, FAM117A, LOC100128361, OR2C1, SPATA31F1, NDUFAF1, RAB24, LRRC52, SNX19, P2RY4, HCG9, TESK2, KIF20A,
DCST1, SMIM21, NDNF, ICE1, SACS, KRTAP8-1, PLAC4, ACCS, OR1Q1, CXXC1P1, RHOQ, MRGPRG-AS1, SOAT1, NPPB, ELOC, ADRA2B, TRIM61, COPB2, CBX5, CCNB1, TRBV24-1, MYL6, LOC727924, HSD17B12, DARS2,
COQ5, RIIAD1, KNSTRN, FBXO6, APOOL, RPRM, ASPM, CCNE1, TAF2, FBXO44, C8G, KRABD2, WFDC6, DDN, NDUFAF3, PLAC8L1, TLCD5, SHCBP1, COX6C, TMEM220, UBE2V2, ALK, HYLS1, PRSS37, PPIL1,
AKR1B1, ORMDL2, LOC283887, ZWILCH, RERGL, SLC10A2, CDHR1, MYO18B, SEC22A, PRSS50, ARMCX3, ASTN1, MASTL, BBS5, PRKRA, INE1, ERRFI1, ARL4D, CENPI, TRIB3, KRT78, DRC8, TRIM50, MAGIX, KRTAP1-5,
BOD1L2, KIAA1586, GARIN5B, QKI, ATG4C, RNF39, HOXD12, LMNTD1, NEIL3, RNASEH2C, PIF1, MYL4, C2CD3, RAD1, NPHS2, BPIFA4P, IL1RAPL2, MC2R, CCKBR, RHPN1-AS1, PCDHAC1, HDC, CDCA3, ORC3, MC5R,
PRMT8, CREB3L3, ST6GALNAC6, CDC20, SNX24, MRPS18C, SAA3P, LY6G6F, TSSK3, LOC100134368, MYO3A, SRGAP2, KRT2, CNST, PBDC1, FNBP1, PLA2G5, DBIL5P, FAM170A, POLR2K, KBTBD7, ZKSCAN4, GOLGA6L2, CIB3, UQCC2,
SLC25A4, BICD2, CLEC4M, ARL6IP1, LRRC43, POU2AF2, FBXL7, ATR, UQCC1, SYT15, CCDC71L, PRSS30P, NVL, GPR153, ZNF280A, MRPL24, SMOC1, TIGD7, POLN, PLA2G2E, ELOVL5, LINC01555, VPS45, TMPRSS13, LOC100130815,
RXRG, TMEM52B, BRD3OS, FAM81B, RFX6, PROZ, TMEM272, PRR35, ZP4, CACNA1E, ECSCR, NDC80, MOV10L1, FRMPD3, LOC100507250, KRT10, RDX, BANK1, MRPL51, TBC1D31, MAGEE1, LOC339298, TRAV21, KPNA2, ATP13A4,
HABP2, PCDHB8, PIRT, DCHS1, FAT2, PYGM, PKN3, NICOL1, LRIF1, CPNE6, SLC26A11, THEMIS2, TMEM234, TRMT10C, PGLYRP2, MTRFR, TSIX, PRIMA1, IRS2, PHAX, IL27, ZNF324B, SNX1, LOC284648, HPS5,
ACACA, MFSD6L, C4BPA, PFN2, ITLN1, RUVBL1, TRAV25, IDI1, DNAJB4, TSC22D3, MRAP2, TNFRSF8, GNE, HCG4B, FFAR2, AVPR1B, GPATCH2, LOC100507033, UBE2W, STOM, B4GALNT2, NEBL, MTERF1, FBXL2, GPHA2,
LRRTM2, ATP8B2, ZXDA, CCDC178, TIMM17A, GRK1, ASB16, RIT1, CASQ1, PDCD1LG2, TAS2R41, CFL2, POMK, EZHIP, PTH2, APOC3, GJD2, UTP23, PLEKHF1, FTHL17, UNC5A, SDR9C7, PDHB, NATD1, FJX1,
CYP11B1, CDC20B, CD96, FAH, ACAT2, SDHC, CHRNA9, HIKESHI, CD3G, GJA4, BCAR4, MIS12, MIP, ADGRF1, LMO3, MRI1, CCDC63, SPMIP6, GUK1, DEGS1, TRBV10-2, ASPDH, ZNF669, UCHL5, TRIP13,
C20orf203, RIMS2, GUCY2F, PRIMPOL, SKA3, ACTR6, RECQL, KRT38, APOBEC3D, PMCH, TMEM70, ZZZ3, MXRA7, CD200, EYA1, TUBA1A, COQ10A, CYB561D2, TMEM138, PHF21B, DCAF13, ADCYAP1, IL24, PAK3, APBB1,
TKTL2, CACNA2D1, MCTS1, OR6W1P, UROD, ZNF546, PPAN, FAF1, CD5, BCCIP, DKFZp451B082, CHST4, TRPM3, POLR2L, AMPD3, GLA, MAGEA10, PANK3, ERCC3, PABPC1L, ANKRD37, PRKACB, SLC18A1, CDC42BPG, FADD,
MED1, CD53, CIMAP2, KCND2, USP15, PDGFD, POP5, KIF18A, VBP1, PPP3CB, NCF2, GGACT, RNF215, KPNA1, LOC286114, CES4A, TECTA, THAP5, LOC100506405, NETO2, GINS4, KLHL41, KRTAP10-11, ZBTB10, PSG5,
EMD, TSPAN2, OR7C2, ANKRD1, VNN2, MDGA1, SLC1A3, GPBAR1, ZNF738, SLC35F1, FSHR, FADS1, GUCY2D, DTYMK, MED27, MTERF3, STPG4, GRAMD2A, TCF19, BMS1, LOC401317, NPHP3, KRABD3, LOC646214, MAP6,
WNT2, MAP3K10, TCEAL8, BBIP1, PRDM7, CSF2, DBT, KLHDC8B, PNLDC1, DTD1, LINC00687, NME4, PSG9, SERPINA6, LOC100506047, MT3, DEPDC1, ZNF541, MGC12916, MMAB, COL25A1, MASP1, MTMR9, RTL8C, ADIG,
ARHGEF17, GNB3, IPO9, MAPK10, BBS7, PCBP3, CEP85L

Gene list: SNU719
cell line derived from stomach (Cancer Cell Line Encyclopedia)
